MLNR (Homo sapiens): relations recorded in curated interaction databases

MLNR interacts with ACAD10 (BioGRID) [PMID 33961781]; ADCK1 (BioGRID) [PMID 33961781]; ARL10 (BioGRID) [PMID 33961781]; ASPHD2 (BioGRID) [PMID 33961781]; ATM (BioGRID) [PMID 33961781]; ATP12A (BioGRID) [PMID 33961781]; ATRIP (BioGRID) [PMID 33961781]; BTAF1 (BioGRID) [PMID 33961781]; CAND2 (BioGRID) [PMID 33961781]; CDC42BPA (BioGRID) [PMID 33961781]; CDYL (BioGRID) [PMID 33961781]; CIP2A (BioGRID) [PMID 33961781]; CLN3 (BioGRID) [PMID 33961781]; DYM (BioGRID) [PMID 33961781]; ERGIC2 (BioGRID) [PMID 33961781]; EXOC3 (BioGRID) [PMID 33961781]; FASTKD1 (BioGRID) [PMID 33961781]; GHRHR (HPRD) [PMID 12606621]; GHRL (BioGRID/HPRD) [PMID 12606621]; GK (BioGRID) [PMID 33961781]; GOLPH3 (BioGRID) [PMID 33961781]; GPR50 (BioGRID) [PMID 33961781]; GPRASP1 (HPRD) [PMID 15452121]; GPRC5C (BioGRID) [PMID 33961781]; HEATR1 (BioGRID) [PMID 33961781].
MLNR interacts with HEATR3 (BioGRID) [PMID 33961781]; INTS1 (BioGRID) [PMID 33961781]; INTS12 (BioGRID) [PMID 33961781]; INTS2 (BioGRID) [PMID 33961781]; IPO11 (BioGRID) [PMID 33961781]; IPO7 (BioGRID) [PMID 33961781]; IPO8 (BioGRID) [PMID 33961781]; ITPRIP (BioGRID) [PMID 33961781]; KNTC1 (BioGRID) [PMID 33961781]; LGALS3 (BioGRID) [PMID 33961781]; LPCAT3 (BioGRID) [PMID 33961781]; METTL15 (BioGRID) [PMID 33961781]; MLN (HPRD) [PMID 11259768]; MT-CO1 (BioGRID) [PMID 33961781]; MTFP1 (BioGRID) [PMID 33961781]; MTX1 (BioGRID) [PMID 33961781]; MTX3 (BioGRID) [PMID 33961781]; MYO19 (BioGRID) [PMID 33961781]; NBAS (BioGRID) [PMID 33961781]; NUP160 (BioGRID) [PMID 33961781]; OR11G2 (BioGRID) [PMID 33961781]; PDS5B (BioGRID) [PMID 33961781]; PRKDC (BioGRID) [PMID 33961781]; RAB3A (BioGRID) [PMID 33961781]; RAB3B (BioGRID) [PMID 33961781].
MLNR interacts with RINT1 (BioGRID) [PMID 33961781]; RMND1 (BioGRID) [PMID 33961781]; SAAL1 (BioGRID) [PMID 33961781]; SETX (BioGRID) [PMID 33961781]; SLC7A3 (BioGRID) [PMID 33961781]; SMN1 (BioGRID) [PMID 33961781]; SMN2 (BioGRID) [PMID 33961781]; SPG7 (BioGRID) [PMID 33961781]; STAG2 (BioGRID) [PMID 33961781]; STK17B (BioGRID) [PMID 33961781]; TBC1D15 (BioGRID) [PMID 33961781]; THADA (BioGRID) [PMID 33961781]; TNPO3 (BioGRID) [PMID 33961781]; TUBGCP3 (BioGRID) [PMID 33961781]; UFL1 (BioGRID) [PMID 33961781]; VPS8 (BioGRID) [PMID 33961781]; WAPL (BioGRID) [PMID 33961781]; XPO4 (BioGRID) [PMID 33961781].